Set: GOBP_HEPARIN_PROTEOGLYCAN_BIOSYNTHETIC_PROCESS
Species: Homo sapiens
Database: MSigDB 2026.2.Hs, GO biological process
Description: heparin proteoglycan biosynthetic process
Exact source: GO:0030210

Members (12):
CSGALNACT1, NDST2, B4GALT7, NDST3, XYLT2, GLCE, ANGPT1, NDST4, NDST1, B3GALT6, XYLT1, SLC10A7
